Organism: Homo sapiens
Source: miEAA, miRPathDB GO Biological process mature

microRNAs (11):
- hsa-miR-1207-5p
- hsa-miR-199b-5p
- hsa-miR-1909-3p
- hsa-miR-4763-3p
- hsa-miR-6836-5p
- hsa-miR-4467
- hsa-miR-199a-5p
- hsa-miR-6820-5p
- hsa-miR-6132
- hsa-miR-6722-3p
- hsa-miR-200c-3p

microRNA set: distal tubule development
